Disease: Charcot-Marie-Tooth disease X-linked recessive 5
Species: Saccharomyces cerevisiae S288C
Database: Alliance of Genome Resources disease annotations
Description: A Charcot-Marie-Tooth disease X-linked that has material basis in loss-of-function mutation in the PRPS1 gene on chromosome Xq22.
Identifier: DOID:0110210
Synonyms: CMT5X; CMTX5; Familial opticoacoustic nerve degeneration and polyneuropathy; Optic atrophy, hearing loss, and peripheral neuropathy, autosomal recessive; Optic atrophy, neural deafness, and distal neurogenic amyotrophy; Optic atrophy, polyneuropathy, and deafness
Parent terms: is a Charcot-Marie-Tooth disease type X; is a cortical deafness; is a X-linked recessive disease; is a Hereditary Optic Atrophies; is a atrophic muscular disease
Evidence codes: IEA electronic annotation; IMP mutant phenotype; ISS sequence or structural similarity

Associated genes (4):
- PRS1 (ribose phosphate diphosphokinase subunit PRS1): implicated, IMP PMID:23368839; ISS based on PRPS1 (Hsa) PMID:23368839
- PRS4 (ribose phosphate diphosphokinase subunit PRS4): implicated via orthology, IEA based on PRPS1 (Hsa)
- PRS3 (ribose phosphate diphosphokinase subunit PRS3): implicated via orthology, IEA based on PRPS1 (Hsa)
- PRS2 (ribose phosphate diphosphokinase subunit PRS2): implicated via orthology, IEA based on PRPS1 (Hsa)
